# positive regulation of CD8-positive, alpha-beta T cell differentiation

Organism: Homo sapiens
Source: Gene Ontology annotations
Aspect: biological process
Evidence codes: IDA direct assay; IEA electronic annotation; ISS sequence or structural similarity

Any process that activates or increases the frequency, rate or extent of CD8-positive, alpha-beta T cell differentiation.

Genes annotated directly (5):
- CBFB (core-binding factor subunit beta): involved in, ISS; IEA
- LILRB4 (leukocyte immunoglobulin like receptor B4): involved in, IDA PMID:18420485
- NCKAP1L (NCK associated protein 1 like): involved in, ISS; IEA
- RUNX1 (RUNX family transcription factor 1): involved in, ISS
- RUNX3 (RUNX family transcription factor 3): involved in, ISS; IEA

Identifier: GO:0043378
Synonyms: positive regulation of CD8-positive T lymphocyte differentiation; positive regulation of CD8-positive T-cell differentiation; positive regulation of CD8-positive T-lymphocyte differentiation; positive regulation of CD8-positive, alpha beta T lymphocyte differentiation; positive regulation of CD8-positive, alpha beta T-cell differentiation; positive regulation of CD8-positive, alpha beta T-lymphocyte differentiation
Parent terms: is a regulation of CD8-positive, alpha-beta T cell differentiation; is a positive regulation of alpha-beta T cell differentiation; is a positive regulation of CD8-positive, alpha-beta T cell activation
Regulates: positively regulates CD8-positive, alpha-beta T cell differentiation
